Gene list: Aortic Valve Insufficiency
Species: Homo sapiens
Database: Harmonizome dataset CTD Gene-Disease Associations
Description: An aortic valve disease that is characterized by leaking of the aortic valve of the heart causes blood to flow in the reverse direction during ventricular diastole, from the aorta into the left ventricle. (Human Disease Ontology, DOID_57)
Link: http://ctdbase.org/detail.go?type=disease&acc=MESH:D001022
Set type: disease
Association: gene-disease associations by manual literature curation
Measurement: association by literature curation

Genes (12):
TIMP1 COL1A1 LOX NPPB CCN2 TGFB2 TGFB1 FN1 FSTL1 NPPA COL3A1 HTR2B
